Transcription factor: SATB1 (SATB homeobox 1)
Species: Homo sapiens
Database: ChEA3, Enrichr query co-occurrence library
Content: the 300 genes that most often appear with the factor in gene lists submitted for enrichment analysis

Co-occurring genes (299):
NCOA3, EGR1, MEF2C, BHLHE40, ETS1, CXCR4, ARL4C, LRIG1, ID2, HOOK2, FOS, JUN, RGS2, PIK3R1, CDKN1A, AURKB, TCF7L2, DDIT4, DUSP6, TXNIP, PLPPR3, BCL2, SOX4, BCL6, PTP4A3,
PXDN, NR3C1, BCL11A, CCND2, TGFBR2, MYC, BCL11B, RORA, SORL1, LEF1, HOOK1, SERPINB8, TSC22D3, NR4A2, PDPK1, FYN, SGK1, DPYSL2, MAF, PRKCB, ARID5B, BACH2, CELF2, ATP1B1, PKN1,
SMIM29, BTG2, SMAD3, CELSR1, NDRG1, DLEC1, TRAF3, CTDSP2, NFIB, RASGRP1, ZEB2, SSBP2, CADPS2, PBX1, DUSP4, SOCS2, DUSP12, FOXP1, CYFIP2, MRTFA, KLF6, MLF2, ETV1, ITM2C, ZFP36,
ABLIM1, CCND1, IGF1R, BTG1, PRNP, VAV3, KIT, ST3GAL5, CHD6, TIAM1, HHAT, ID3, STAT1, PRKCQ, NRIP1, CITED2, BASP1, ST6GAL1, TRIB2, DDR2, GATD3, PDE4B, HECA, CDK6, SMARCA2,
ALCAM, ATP8A1, KLHL24, CD44, FOXO1, ABCA1, TRIB1, KCTD12, RIPOR2, NFIA, CADM1, PDCD4, GADD45A, TNFAIP3, HIF1A, IL7R, TRPS1, VIM, SELENOP, TOX, ADD3, GSN, UTRN, KLF9, SESN1,
RETREG1, PTPRC, GATA3, LMO4, INSIG1, CORO1A, TIMP2, PRKCH, ZFP36L1, IGFBP5, POLR1G, RAB31, VCAN, ITGA6, ITPR1, TGFBR3, ANK1, HMOX1, AHNAK, AFF3, IRS2, APP, GADD45B, IGFBP3, KLF4,
HIVEP2, THBS1, PTGS2, ANXA1, S100A4, EPHA4, EGR2, TLE4, CHD7, APOE, RHOB, AUTS2, IER3, SERPINE2, EPAS1, PLPP3, SESN3, SULF2, PDE4D, GNAI1, MBNL1, S1PR1, MGLL, ARHGEF3, NCALD,
CLU, SLC2A3, ZBTB16, TIMP3, PRKCA, SMAD7, FN1, CEMIP2, TSC22D1, CXCL10, TGFBI, VEGFA, MEIS2, CYRIA, ATXN1, EMB, CBLB, FZD9, FGFR1, PRDM1, IGFBP4, ATP2B4, GJA1, NREP, CHEK2,
HDAC9, PDLIM1, ANK3, NIBAN1, LGALS13, ATF3, CA2, CD74, LPAR1, MACF1, CACNA1A, CEBPD, PRKCSH, GBP2, MLLT3, PMAIP1, KLF2, PLXNC1, PIGU, MARCKS, SELL, ZFP36L2, DOCK10, FANCA, SNCA,
TNIK, LGMN, ELOVL6, IQGAP2, NAV2, CDC42EP3, SYT1, RUNX1, NRP1, MXI1, SETBP1, GNAS, ETS2, PNRC1, MYB, PHLDA1, DOCK4, MEIS1, LGALS1, PARP8, FBXO32, JUNB, PCDHB16, ARRDC3, RRAGD,
GRB10, GLRX, SH3BP5, CCR7, ADGRL2, CDKN1B, IL6ST, THRB, PMEPA1, JAG1, PPARG, TNS3, ELMO1, SYNE2, SLCO3A1, ENC1, FHL2, NFIL3, ZBTB20, YPEL2, CCN2, MEST, SLC40A1, CD55, SEMA6D,
PLK2, GNG2, GHR, SLC1A4, TSPAN13, MME, ETV5, SYNE1, ST8SIA4, EFNA2, ENPP2, MAFB, GNPDA1, IRF1, NFKBIA, PLCB1, AKAP12, NR2F2, NBEA, TENT5A, CXXC1, IRF8, DPP4, TLE1
